Organism: Homo sapiens
Source: Rat Genome Database disease ontology annotations
Evidence codes: IAGP association of genotype and phenotype

Genes annotated directly (13):
- ARID1B (AT-rich interaction domain 1B): IAGP from ClinVar PMID:25741868
- CTSK (cathepsin K): IAGP from ClinVar PMID:24767306
- EP300 (EP300 lysine acetyltransferase): IAGP from ClinVar
- GATAD2B (GATA zinc finger domain containing 2B): IAGP from ClinVar
- GJB6 (gap junction protein beta 6): IAGP from ClinVar PMID:18717672
- GNAS (GNAS complex locus): IAGP from ClinVar PMID:11784876
- KRT6A (keratin 6A): IAGP from ClinVar PMID:25741868
- MAP3K7 (mitogen-activated protein kinase kinase kinase 7): IAGP from ClinVar PMID:25741868
- NTRK1 (neurotrophic receptor tyrosine kinase 1): IAGP from ClinVar PMID:10861667
- PSAT1 (phosphoserine aminotransferase 1): IAGP from ClinVar PMID:25741868
- SREBF2 (sterol regulatory element binding transcription factor 2): IAGP from ClinVar
- TINF2 (TERF1 interacting nuclear factor 2): IAGP from ClinVar PMID:18252230
- TP63 (tumor protein p63): IAGP from ClinVar PMID:17224651

Disease: nonsyndromic congenital nail disorder 9
A nonsyndromic congenital nail disorder that is characterized by normal nails at birth with dystrophic changes developing within the first decade of life, resulting in onycholysis of fingernails and anonychia of toenails.
Identifier: DOID:0080087
Synonyms: ANONYCHIA-ONYCHOLYSIS, ISOLATED; NAIL DYSPLASIA; NDNC9; ONYCHODYSTROPHY
Parent terms: is a autosomal recessive disease; is a nonsyndromic congenital nail disorder; is a Onycholysis
